# 19225562-Table3b

Organism: Homo sapiens
Source: Enrichr library GeneSigDB
Set type: gene signatures transcribed from tables of published papers
Resource: https://pubmed.ncbi.nlm.nih.gov/22110038/

Genes (19):
AQP1, ARF4, CAVIN1, CDC42BPA, CERS6, CXCL10, CXCL11, GGCT, LAPTM4B, NUAK1, PAICS, PLAGL1, PSMA2, RP11-312J18.5, RP11-613E4.3, RP4-592A1.2, SLC38A1, SOS1, TGFB1I1

Study: PMID:19225562
